Organism: Homo sapiens
Source: ChEA3, Enrichr query co-occurrence library
Content: the 300 genes that most often appear with the factor in gene lists submitted for enrichment analysis

Co-occurring genes (299):
TINAGL1 CXCL10 LGALS12 VSIG2 DLEC1 FMO4 HECA PTP4A3 CPA4 CDKN1A MRTFA CCN2 DDIT4 LCN2 PLPPR3 THBS1 AURKB KHSRP SOAT2 EGR1 CXXC1 CSTB IGF1 GDF15 HOOK2
CHAC1 HMGCS2 PDK4 ANGPTL4 NPPC CCN1 PTGS2 FOS PDGFRA S100G DDR2 C3 S100A8 ADH7 ZBTB16 C1QTNF1 VCAM1 SLC37A2 LAMC2 SGK3 SERPINB8 S100A9 CA4 EGR2 SOCS3
SERPINE1 KRT7 CDKN2B MAP3K6 CGREF1 PAEP OGN LGALSL ATF3 SLC7A11 SLC6A2 MGP GSTA3 ADAMTS4 PCDHB16 TSPAN8 FADS1 CYP1B1 TRPM2 KRT8 LOXL2 DDC XDH CACNA1A KRT18
ELF3 MT2A SGK1 ALDH1A1 CCL5 LPAR1 TAGLN CPNE1 CCN4 PLLP GATA6 RUNX1 CEBPD FANCA HS3ST1 BHLHE40 PGF PLA2G7 POLR2D NT5E SLURP1 PRELP ITIH5 PXDN ABCD1
ANK1 CYP2S1 LAMA1 CLDN4 MFSD2A FGFBP1 AREG CXCL14 DAB2 MMP9 APOC2 PLAUR CCL2 LRG1 DPP4 SELENBP1 TNC KRT23 COL1A1 ST8SIA4 NCOA3 OSER1 FKBP5 UBD SLC2A1
TGFB2 EDN1 TESC BTG2 SDCBP2 PCK1 CNTN1 AQP1 CPM GCH1 CELSR1 HNF4A DUSP4 GPX3 FOXQ1 FSTL1 EPHA2 GPRC5A ZBP1 GSN DMTF1 SLC34A2 KLF15 LGALS3 NR4A1
MME RGS18 GATM EHF IL1B PROM1 CMBL BDH1 IL33 RASSF9 MALL REXO2 INMT NOL3 DGAT2 BCAT1 IER3 BCL3 CAMK2N1 DLK1 CLIC6 TTR RASD1 PTGIS HOOK1
FZD9 CIITA LRIG1 CHD6 MECOM COL1A2 VWF MTHFD2 TMIGD1 GJB2 AHNAK SOX17 QSOX1 SLC39A8 MGLL SLC7A2 LPL ITGB8 RGS16 MEIS2 PTGS1 CA2 CADM1 MPZL2 ALDH1A2
FST EPHX2 PLIN4 IL1R2 PRNP PCSK6 SMPD3 AGXT TIMP3 KRT19 NPRL3 MYO5B SPSB1 NR1D1 HBEGF SLC47A1 FHL2 NOSTRIN ANO1 FZD4 AQP8 IGF2 DLGAP2 COL4A2 EFEMP1
OSMR GPD1 APLNR GLUL GEM CD72 FOSB ESR1 PGAP3 PPP1R1B SOX7 E2F2 MPEG1 CST7 PER2 ADORA1 EPHX1 NPNT CYP4B1 CADPS2 CIDEC LGALS4 KCNK1 ALDH3A1 MAFF
PMEPA1 IQGAP2 MAL2 CDH19 STEAP3 RHOC NUPR1 SEMA7A FAM107A JUNB COL3A1 LGALS13 IGFBP3 MYC MSLN SLC1A1 CD14 LAMB3 PROCR CHEK2 FOSL2 PLXND1 HMOX1 PRSS35 DUSP6
GAS7 ADAMTS1 G0S2 ENPEP SLC44A3 ID3 MOGAT2 SULT1A1 COL4A1 PLAT ARID4A SOX9 KLF6 CTSE GATA3 CP FGL2 FCGBP APOA1 SCIN NTRK2 RAB11FIP1 TMEM119 ARL4D

Transcription factor: TCF23 (transcription factor 23)
